animals-newborn
Homo sapiens, Harmonizome dataset Phosphosite Textmining Biological Term Annotations

Set type: biological term
Association: protein-biological term associations by occurrence of biological term in abstracts of publications describing phosphosite on protein
Measurement: association by text-mining

Genes (205):
AAK1, ACACA, ADCY3, ADRB2, AKT1, APP, ARHGEF7, ATM, ATP1A1, BAD, BCKDHA, BCL2, BCL2L11, BIK, CACNA1C, CACNG2, CALM1, CAMK2A, CAMK2B, CASP9, CBL, CDC20, CDKN1A, CEBPA, CETN2,
CHEK2, CHRNA7, CHUK, COL1A1, CREB1, CRYAB, CTNNB1, CYP19A1, DIXDC1, DLG4, DLX3, DNM1, DPYSL2, DRD3, DYNLL1, E2F4, ECT2, EEF2, EEF2K, EGFR, EIF2B5, EIF2S1, EIF4EBP2, EPHA4, ERBB2,
ESR1, ETS2, FMR1, FOXA2, FOXO3, FOXO6, GABRB1, GABRG2, GAP43, GATA4, GNB1, GPAM, GRIA1, GRIA2, GRIA4, GRID2, GRIN1, GRIN2B, GSK3A, GSK3B, H2AX, H3-3B, H3C1, HBP1, HDAC5,
HDAC7, HSP90AB1, HSPB1, IKBKB, INSR, IRS1, JUN, KAT2A, KCND2, KCNE2, KCNK3, KCNMA1, KHDRBS1, KIF13B, KLC2, KRT18, KRT8, LAT, LRP4, LRP6, MAP1B, MAP2K1, MAP3K5, MAP3K7, MAP4,
MAPK1, MAPK14, MAPK3, MAPK7, MAPT, MARCKS, MEF2A, MIP, MPZ, MTOR, MYBPC3, MYC, MYL12B, MYL2, NACC1, NCAM1, NCOA3, NEFL, NF2, NFKBIA, NFKBIB, NGEF, NINL, NOS3, NPHS1,
NTRK2, PAK1, PANX2, PCNA, PDGFRB, PDHA1, PEA15, PI4KB, PIP5K1C, PKN1, PLCG1, PLK4, PLN, POLR2A, PPP1R12A, PPP1R14A, PPP1R14B, PPP1R1A, PPP1R1B, PPP1R2, PPP1R9B, PREX1, PRKAA1, PRKAA2, PRKACA,
PRKCD, PRKCG, PRKCZ, PRL, PTEN, PTK2, PTK2B, PXN, RAB11FIP5, RAB3IP, RACGAP1, RAF1, RB1, RCAN1, RELA, RHO, RICTOR, RIGI, RIMS1, RPS6, RPS6KA1, RPS6KA5, RPS6KB1, RYR2, SHC1,
SIRT1, SLC6A3, SLC9A1, SLC9A3, SLITRK1, SNAP25, SP1, SPTBN1, SRC, STAT1, STAT3, STAT5A, STAT6, STK38, STMN1, SYK, SYN3, TAOK2, TARDBP, TBC1D1, TEAD4, TH, TNNI3, TP53, TPM1,
TRPV5, TSC2, USP8, VASP, XPO1
